memory
Mus musculus, Gene Ontology annotations

The activities involved in the mental information processing system that receives (registers), modifies, stores, and retrieves informational stimuli. The main stages involved in the formation and retrieval of memory are encoding (processing of received information by acquisition), storage (building a permanent record of received information as a result of consolidation) and retrieval (calling back the stored information and use it in a suitable way to execute a given task).

Identifier: GO:0007613
Parent terms: is a learning or memory
Child terms with annotated genes: short-term memory (19); long-term memory (45); medium-term memory (1)
Aspect: biological process
Evidence codes: IBA biological aspect of ancestor; IDA direct assay; IEA electronic annotation; IGI genetic interaction; IMP mutant phenotype; ISO sequence orthology; TAS traceable author statement

Genes annotated directly (95):
- Rogdi (rogdi homolog): acts upstream of or within, IMP PMID:38172607
- Ghsr (growth hormone secretagogue receptor): involved in, IDA PMID:26590421
- Neto1 (neuropilin (NRP) and tolloid (TLL)-like 1): involved in, IMP PMID:19243221
- B4galt2 (UDP-Gal:betaGlcNAc beta 1,4- galactosyltransferase, polypeptide 2): acts upstream of or within, IMP PMID:19265195
- Atp1a3 (ATPase, Na+/K+ transporting, alpha 3 polypeptide): acts upstream of or within, IMP PMID:17234593; IMP PMID:20850480; IMP PMID:21418141; IMP PMID:25523819; 2 more
- Slitrk4 (SLIT and NTRK-like family, member 4): acts upstream of or within, IMP PMID:38736483
- Vps13b (vacuolar protein sorting 13B): acts upstream of or within, IMP PMID:37573958
- Gabrb3 (GABRB3, gamma-aminobutyric acid type A receptor subunit beta 3): acts upstream of or within, IMP PMID:9763493
- Idua (iduronidase, alpha-L): acts upstream of or within, IMP PMID:18022143
- Slc24a2 (solute carrier family 24 (sodium/potassium/calcium exchanger), member 2): acts upstream of or within, IMP PMID:16407245
- Bloc1s6 (biogenesis of lysosomal organelles complex-1, subunit 6, pallidin): acts upstream of or within, IMP PMID:26294018 | involved in, IMP PMID:26294018
- Klk8 (kallikrein related-peptidase 8): involved in, IMP PMID:16308352
- Kalrn (kalirin, RhoGEF kinase): acts upstream of or within, IMP PMID:19625617
- Foxo6 (forkhead box O6): involved in, IMP PMID:23222102
- Syt11 (synaptotagmin XI): involved in, IMP PMID:30808661
- Map1a (microtubule-associated protein 1 A): involved in, IMP PMID:26609151
- Mecp2 (methyl CpG binding protein 2): acts upstream of or within, IMP PMID:16399702
- Adgrf1 (adhesion G protein-coupled receptor F1): acts upstream of or within, IMP PMID:27759003
- Th (tyrosine hydroxylase): acts upstream of or within, IMP PMID:14684249
- Psen2 (presenilin 2): acts upstream of or within, IGI with Psen1 PMID:15148382; IGI with Psen1 PMID:17614943
- Gm527 (predicted gene 527): acts upstream of or within, IMP (occurs in dentate gyrus) PMID:37248637
- App (amyloid beta precursor protein): involved in, TAS PMID:19118188; ISO
- Chrna7 (cholinergic receptor, nicotinic, alpha polypeptide 7): acts upstream of or within, IMP PMID:16923147 | involved in, ISO; IEA
- Slc6a1 (solute carrier family 6 (neurotransmitter transporter, GABA), member 1): acts upstream of, IMP PMID:11742587; IMP (happens during juvenile stage) PMID:15106822
- Spg11 (SPG11, spatacsin vesicle trafficking associated): acts upstream of or within, IMP PMID:28237315
- S100b (S100 protein, beta polypeptide, neural): acts upstream of or within, IMP PMID:11891290
- Dcaf11 (DDB1 and CUL4 associated factor 11): acts upstream of or within, IMP PMID:38301772
- Gip (gastric inhibitory polypeptide): acts upstream of or within, IDA PMID:16822587
- Itga8 (integrin alpha 8): acts upstream of or within, IMP PMID:12904471
- Syt4 (synaptotagmin IV): involved in, IMP PMID:15390175
- Kctd16 (potassium channel tetramerisation domain containing 16): acts upstream of or within, IMP PMID:27717812
- Mme (membrane metallo endopeptidase): acts upstream of or within, IGI with Abcc1 PMID:25991605
- Adcy8 (adenylate cyclase 8): involved in, IMP PMID:18448650
- Clptm1 (cleft lip and palate associated transmembrane protein 1): acts upstream of or within, IMP PMID:38942471
- Ythdf1 (YTH N6-methyladenosine RNA binding protein 1): involved in, IMP PMID:30401835
- Abca7 (ATP-binding cassette, sub-family A member 7): involved in, IMP PMID:23467355
- Lmx1a (LIM homeobox transcription factor 1 alpha): acts upstream of, IGI with Lmx1b PMID:25915474 | involved in, IEA
- Dipk1c (divergent protein kinase domain 1C): acts upstream of or within, IMP PMID:35858575
- Itpr3 (inositol 1,4,5-triphosphate receptor 3): acts upstream of or within, IMP PMID:18417102
- Abcc1 (ATP-binding cassette, sub-family C member 1): acts upstream of or within, IGI with Mme PMID:25991605
- Lmx1b (LIM homeobox transcription factor 1 beta): acts upstream of, IGI with Lmx1a PMID:25915474 | involved in, IEA
- Shisa7 (shisa family member 7): involved in, IMP PMID:29199957
- Tuba1a (tubulin, alpha 1A): involved in, IMP PMID:17218254
- Dtnbp1 (dystrobrevin binding protein 1): acts upstream of or within, IMP PMID:26294018 | involved in, IMP PMID:26294018
- Atad1 (ATPase family, AAA domain containing 1): involved in, IMP PMID:21496646
- Grin2a (glutamate receptor, ionotropic, NMDA2A (epsilon 1)): acts upstream of or within, IMP PMID:9458051 | involved in, ISO; IEA
- Paip2 (polyadenylate-binding protein-interacting protein 2): acts upstream of or within, IMP PMID:23622065
- Large1 (LARGE xylosyl- and glucuronyltransferase 1): acts upstream of or within, IMP PMID:29915039
- Nfix (nuclear factor I/X): acts upstream of or within, IMP PMID:30081965; IMP PMID:30503862 | involved in, IMP PMID:23776487; IMP PMID:29437824
- Chrnb2 (cholinergic receptor nicotinic beta 2 subunit): acts upstream of or within, IMP PMID:7870173 | involved in, ISO
- Scn2a (sodium channel, voltage-gated, type II, alpha): involved in, IMP PMID:29867081
- Shank3 (SH3 and multiple ankyrin repeat domains 3): involved in, IMP PMID:21558424; IEA
- Csmd1 (CUB and Sushi multiple domains 1): acts upstream of or within, IMP PMID:26171607
- Atxn1l (ataxin 1-like): involved in, IMP PMID:28288114
- Hrh2 (histamine receptor H2): acts upstream of or within, IMP PMID:17145090
- Trem2 (triggering receptor expressed on myeloid cells 2): acts upstream of positive effect, ISO
- Atxn1 (ataxin 1): involved in, IMP PMID:28288114
- Crtc1 (CREB regulated transcription coactivator 1): acts upstream of or within, IMP (occurs in dentate gyrus) PMID:23223304
- Abcg2 (ATP binding cassette subfamily G member 2 (Junior blood group)): acts upstream of or within, IMP PMID:22578166
- Itga5 (integrin alpha 5 (fibronectin receptor alpha)): acts upstream of or within, IMP PMID:12904471
- Ptn (pleiotrophin): involved in, IMP PMID:25000129
- Ntan1 (N-terminal Asn amidase): acts upstream of or within, IMP PMID:10805755
- Pak6 (p21 (RAC1) activated kinase 6): acts upstream of or within, IGI with Pak5 PMID:18675265; IGI with Pak5 PMID:23593460
- Slc1a1 (solute carrier family 1 (neuronal/epithelial high affinity glutamate transporter, system Xag), member 1): involved in, IMP PMID:28886095
- Plk2 (polo like kinase 2): involved in, IMP PMID:21382555
- Lgmn (legumain): involved in, IGI with UniProtKB:P10636 PMID:25326800
- Kcnq2 (potassium voltage-gated channel, subfamily Q, member 2): acts upstream of or within, IMP PMID:15608631; IMP PMID:32239694
- Tafa2 (TAFA chemokine like family member 2): involved in, IMP PMID:30137205
- Cic (capicua transcriptional repressor): involved in, IMP PMID:28288114
- Dbh (dopamine beta hydroxylase): acts upstream of or within, IMP PMID:15066288; IMP PMID:9189272
- Tmem43 (transmembrane protein 43): acts upstream of or within, IMP
- Comt (catechol-O-methyltransferase): acts upstream of or within, IMP PMID:24658585; IMP PMID:31164811
- Itga3 (integrin alpha 3): acts upstream of or within, IMP PMID:12904471
- Sorcs3 (sortilin-related VPS10 domain containing receptor 3): acts upstream of or within, IMP PMID:24069373
- Jph3 (junctophilin 3): involved in, IMP PMID:16809425
- Grin1 (glutamate receptor, ionotropic, NMDA1 (zeta 1)): acts upstream of or within, IMP PMID:10700255; IMP PMID:10719900; IMP PMID:17556551
- Psen1 (presenilin 1): acts upstream of or within, IMP PMID:11567612; IMP PMID:11738035; IGI with Psen2 PMID:15148382; IGI with Psen2 PMID:17614943 | involved in, TAS PMID:19118188; IEA; ISO
- Bace1 (beta-site APP cleaving enzyme 1): involved in, TAS PMID:19118188
- Iglon5 (IgLON family member 5): acts upstream of or within, IMP PMID:38657185
- Slc8a3 (solute carrier family 8 (sodium/calcium exchanger), member 3): involved in, IMP PMID:21593315
- Ttc36 (tetratricopeptide repeat domain 36): acts upstream of or within, IMP PMID:31537781
- Pak5 (p21 (RAC1) activated kinase 5): acts upstream of or within, IGI with Pak6 PMID:18675265; IGI with Pak6 PMID:23593460
- Grm7 (glutamate receptor, metabotropic 7): acts upstream of or within, IMP PMID:16204199; IMP PMID:16775145
- Grin2b (glutamate receptor, ionotropic, NMDA2B (epsilon 2)): acts upstream of or within, IDA PMID:10485705; IMP PMID:16157280; IMP PMID:24336715 | involved in, ISO; IEA
- Shank2 (SH3 and multiple ankyrin repeat domains 2): involved in, IMP PMID:22699620; IEA
- Creb1 (cAMP responsive element binding protein 1): acts upstream of or within, IMP (occurs in dentate gyrus) PMID:23223304 | involved in, ISO; IEA
- Plcb1 (phospholipase C, beta 1): involved in, IMP PMID:18493969; IBA; IEA
- Ulk4 (unc-51-like kinase 4): acts upstream of or within, IMP PMID:35522199
- Asic1 (acid-sensing ion channel 1): acts upstream of or within, IMP PMID:11988176
- Drd1 (dopamine receptor D1): acts upstream of or within, IMP PMID:10585522 | involved in, IDA PMID:26590421
- Rin1 (Ras and Rab interactor 1): acts upstream of or within, IMP (occurs in amygdala) PMID:12574403
- Hrh1 (histamine receptor H1): acts upstream of or within, IMP PMID:17145090
- Eif4ebp2 (eukaryotic translation initiation factor 4E binding protein 2): involved in, IMP PMID:16237163
- Slc8a2 (solute carrier family 8 (sodium/calcium exchanger), member 2): involved in, IMP PMID:12818181
- Fgf13 (fibroblast growth factor 13): involved in, IMP PMID:22726441

Genes annotated directly: involved in, ISO (32):
Cck, Ppp1r1b, Ptgs1, Fen1, Glp1r, Homer1, Igf1, Crhbp, Nog, Pla2g6, Htr7, Cyp7b1, Cnr1, Pten, Ngf, Igf2, Cx3cr1, Chat, Trpm7, Casp1, Il1b, Hrh3, Pde4d, Ptgs2, Nrg1,
Abcc8, Il1rn, Adrb1, Mapt, Musk, Oxtr, Crhr1

Genes annotated directly: involved in, IEA (5):
Cebpb, Kat2b, Oxt, Reln, Shank1

Genes annotated directly: involved in, ISO; IEA (4):
Crh Htr2a Pgrmc1 Slc6a4

Complexes and other annotated entities (1):
- Amyloid-beta protein 42 oligomeric complex: involved in, TAS PMID:19242475

Further genes annotated to more specific terms (53):
- Acss2 (acyl-CoA synthetase short-chain family member 2)
- Adcy1 (adenylate cyclase 1)
- Adnp (activity-dependent neuroprotective protein)
- Aph1b (aph1 homolog B, gamma secretase subunit)
- Aph1c (aph1 homolog C, gamma secretase subunit)
- Apoe (apolipoprotein E)
- Arc (activity regulated cytoskeletal-associated protein)
- Brinp1 (bone morphogenic protein/retinoic acid inducible neural specific 1)
- Btbd9 (BTB domain containing 9)
- Calb1 (calbindin 1)
- Camk2n1 (calcium/calmodulin-dependent protein kinase II inhibitor 1)
- Camk4 (calcium/calmodulin-dependent protein kinase IV)
- Ccnd2 (cyclin D2)
- Chd8 (chromodomain helicase DNA binding protein 8)
- Chst10 (carbohydrate sulfotransferase 10)
- Cpeb3 (cytoplasmic polyadenylation element binding protein 3)
- Crebbp (CREB binding protein)
- Ctns (cystinosis, nephropathic)
- Cux2 (cut-like homeobox 2)
- Drd2 (dopamine receptor D2)
- Drd4 (dopamine receptor D4)
- Egr1 (early growth response 1)
- Ehmt2 (euchromatic histone lysine N-methyltransferase 2)
- Eif2ak4 (eukaryotic translation initiation factor 2 alpha kinase 4)
- Fos (Fos proto-oncogene, AP-1 transcription factor subunit)
- Gria1 (glutamate receptor, ionotropic, AMPA1 (alpha 1))
- Kat2a (K(lysine) acetyltransferase 2A)
- Lcn2 (lipocalin 2)
- Ldlr (low density lipoprotein receptor)
- Lrrn4 (leucine rich repeat neuronal 4)
- Mdk (midkine)
- Mtor (mechanistic target of rapamycin kinase)
- Nfatc4 (nuclear factor of activated T cells, cytoplasmic, calcineurin dependent 4)
- Npas4 (neuronal PAS domain protein 4)
- Ntf5 (neurotrophin 5)
- Ntrk2 (neurotrophic tyrosine kinase, receptor, type 2)
- Pdcd10 (programmed cell death 10)
- Pde5a (phosphodiesterase 5A, cGMP-specific)
- Pja2 (praja ring finger ubiquitin ligase 2)
- Prkcz (protein kinase C, zeta)
- Ptchd1 (patched domain containing 1)
- Rcan1 (regulator of calcineurin 1)
- Rcan2 (regulator of calcineurin 2)
- Rgs14 (regulator of G-protein signaling 14)
- Serpinf1 (serine (or cysteine) peptidase inhibitor, clade F, member 1)
- Sgk1 (serum/glucocorticoid regulated kinase 1)
- Slc17a7 (solute carrier family 17 (sodium-dependent inorganic phosphate cotransporter), member 7)
- Slc2a4 (solute carrier family 2 (facilitated glucose transporter), member 4)
- Snap25 (synaptosomal-associated protein 25)
- Srf (serum response factor)
- Tac1 (tachykinin 1)
- Tacr1 (tachykinin receptor 1)
- Trpm4 (transient receptor potential cation channel, subfamily M, member 4)
